heme biosynthetic process
Xenopus laevis, Gene Ontology annotations

The chemical reactions and pathways resulting in the formation of heme, any compound of iron complexed in a porphyrin (tetrapyrrole) ring, from less complex precursors.

Identifier: GO:0006783
Synonyms: haem biosynthesis; haem biosynthetic process; heme anabolism; heme biosynthesis; heme formation; heme synthesis
Parent terms: is a porphyrin-containing compound biosynthetic process; is a heme metabolic process; is a pigment biosynthetic process
Child terms with annotated genes: heme A biosynthetic process (3); heme B biosynthetic process (3)
Aspect: biological process
Evidence codes: IEA electronic annotation; ISS sequence or structural similarity

Genes annotated directly (1):
- fech.L (ferrochelatase L homeolog): acts upstream of or within, IEA; ISS

Genes annotated directly: acts upstream of or within, IEA (5):
- cox10.L (cytochrome c oxidase assembly factor heme A:farnesyltransferase COX10 L homeolog)
- cox10.S (cytochrome c oxidase assembly factor heme A:farnesyltransferase COX10 S homeolog)
- fech.S (ferrochelatase S homeolog)
- flvcr1.L (FLVCR choline and heme transporter 1 L homeolog)
- flvcr1.S (FLVCR choline and heme transporter 1 S homeolog)

Further genes annotated to more specific terms (4):
ppox.L, uros.S, cox15.S, uros.L
